GO term: K63-linked deubiquitinase activity
Species: Drosophila melanogaster
Database: Gene Ontology annotations
Description: Hydrolysis of a ubiquitin unit from a ubiquitinated protein linked via the Lys63 residue of ubiquitin.
Identifier: GO:0061578
Synonyms: K63-specific deubiquitinase activity; Lys63-specific deubiquitinase activity
Parent terms: is a deubiquitinase activity
Aspect: molecular function
Evidence codes: IBA biological aspect of ancestor; IDA direct assay; IEA electronic annotation; IMP mutant phenotype

Genes annotated directly (7):
- Duba (Deubiquitinating enzyme A): enables, IDA PMID:27518434; IBA
- CG3251 (uncharacterized protein): enables, IBA
- otu (ovarian tumor): enables, IBA
- CYLD (Cylindromatosis): enables, IDA PMID:27702987; IBA
- scny (scrawny): enables, IDA (has input imd; part of negative regulation of peptidoglycan recognition protein signaling pathway) PMID:19837371
- trbd (trabid): enables, IMP (has input Tak1; part of negative regulation of peptidoglycan recognition protein signaling pathway) PMID:24586180; IDA (has input Tak1; part of negative regulation of peptidoglycan recognition protein signaling pathway) PMID:35911722
- CG2224 (uncharacterized protein): enables, IEA; IBA
